# protectin biosynthesis

Organism: Homo sapiens
Source: Biocyc, Enrichment Map gene sets

Genes (3):
- ALOX12 (arachidonate 12-lipoxygenase, 12S type)
- ALOX15 (arachidonate 15-lipoxygenase)
- GPX4 (glutathione peroxidase 4)

Identifier: PWY-8357
